Diamond-Blackfan anemia 13
Drosophila melanogaster, Alliance of Genome Resources disease annotations

A Diamond-Blackfan anemia that has material basis in heterozygous mutation in the RPS29 gene on chromosome 14q21.3.

Identifier: DOID:0111889
Synonyms: DBA13; RPS29-related condition; RPS29-related Diamond-Blackfan anemia
Parent terms: is a autosomal dominant disease; is a Diamond-Blackfan anemia
Evidence codes: IEA electronic annotation

Associated genes (1):
- RpS29 (Ribosomal protein S29): implicated via orthology, IEA based on RPS29 (Hsa)
